# pyrimidine nucleobase biosynthetic process (GO:0019856)

Organism: Homo sapiens
Source: miEAA, GO Annotations indirect mature

microRNAs (86):
hsa-let-7a-5p, hsa-let-7b-5p, hsa-let-7c-5p, hsa-let-7d-5p, hsa-let-7e-5p, hsa-let-7f-5p, hsa-let-7g-5p, hsa-let-7i-5p, hsa-miR-106a-3p, hsa-miR-122-5p, hsa-miR-1224-3p, hsa-miR-124-3p, hsa-miR-1260b, hsa-miR-1270, hsa-miR-1322, hsa-miR-137-3p, hsa-miR-146a-5p, hsa-miR-146b-5p, hsa-miR-1827, hsa-miR-185-5p, hsa-miR-186-5p, hsa-miR-192-5p, hsa-miR-196a-5p, hsa-miR-196b-5p, hsa-miR-197-3p,
hsa-miR-2276-3p, hsa-miR-27a-5p, hsa-miR-28-5p, hsa-miR-3127-3p, hsa-miR-3139, hsa-miR-3160-3p, hsa-miR-320a-3p, hsa-miR-3664-3p, hsa-miR-381-5p, hsa-miR-3929, hsa-miR-4306, hsa-miR-4433a-3p, hsa-miR-4458, hsa-miR-4475, hsa-miR-4478, hsa-miR-4494, hsa-miR-4500, hsa-miR-4531, hsa-miR-4644, hsa-miR-4649-3p, hsa-miR-4663, hsa-miR-4703-3p, hsa-miR-4722-5p, hsa-miR-4737, hsa-miR-4742-3p,
hsa-miR-4742-5p, hsa-miR-4768-3p, hsa-miR-4772-3p, hsa-miR-484, hsa-miR-485-5p, hsa-miR-499b-5p, hsa-miR-510-5p, hsa-miR-512-5p, hsa-miR-5192, hsa-miR-523-3p, hsa-miR-580-3p, hsa-miR-610, hsa-miR-615-3p, hsa-miR-620, hsa-miR-621, hsa-miR-628-5p, hsa-miR-665, hsa-miR-6734-3p, hsa-miR-6746-5p, hsa-miR-6756-3p, hsa-miR-6758-5p, hsa-miR-6771-5p, hsa-miR-6808-5p, hsa-miR-6826-3p, hsa-miR-6856-5p,
hsa-miR-6884-5p, hsa-miR-6892-5p, hsa-miR-6893-5p, hsa-miR-708-5p, hsa-miR-7153-5p, hsa-miR-7160-5p, hsa-miR-8064, hsa-miR-8485, hsa-miR-9-5p, hsa-miR-940, hsa-miR-98-5p
